Organism: Mus musculus
Source: Alliance of Genome Resources disease annotations
Evidence codes: IEA electronic annotation; TAS traceable author statement

Associated genes (2):
- Mul1 (mitochondrial ubiquitin ligase activator of NFKB 1): implicated via orthology, IEA based on Mul1 (Dme)
- Prkn (parkin RBR E3 ubiquitin protein ligase): implicated, TAS (Prkn<tm1Shn>) PMID:12930822; TAS (Prkn<tm1Ccs>) PMID:21212098; TAS (Prkn<tm1Roo>) PMID:12915482; 2 more | implicated via orthology, IEA based on PRKN (Hsa), park (Dme)

Disease: Parkinson's disease 2
An early-onset Parkinson's disease that has material basis in mutation in the PRKN gene, which encodes parkin RBR E3 ubiquitin protein ligase, on chromosome 6q25.2-q27.
Identifier: DOID:0060368
Synonyms: autosomal recessive juvenile Parkinson's disease 2; autosomal recessive juvenile Parkinson disease 2; autosomal recessive Parkinson disease, early onset; early onset Parkinsonism with diurnal fluctuation; PARK2; PARK2-related disorders
Parent terms: is a autosomal recessive disease; is a early-onset Parkinson's disease; is a mitochondrial Parkinson's disease
